GO term: tRNA (adenine(58)-N1)-methyltransferase activity
Species: Candidozyma auris
Database: Gene Ontology annotations
Description: Catalysis of the reaction: adenosine(58) in tRNA + S-adenosyl-L-methionine = H+ + N(1)-methyladenosine(58) in tRNA + S-adenosyl-L-homocysteine.
Identifier: GO:0160107
Synonyms: tRNA (adenine(58)-N(1))-methyltransferase activity; tRNA (m(1)A(58)) methyltransferase; tRNA m(1)A(58) methyltransferase
Parent terms: is a tRNA (adenine) methyltransferase activity
Aspect: molecular function
Evidence codes: IEA electronic annotation

Genes annotated directly (1):
- B9J08_004323: enables, IEA
